# Childhood Clear Cell Sarcoma of Soft Parts

Organism: Homo sapiens
Source: DisGeNET, all sources
Class: Neoplastic Process

Score below 0.1, mostly text-mined (10):
EWSR1, CD6, CREB1, ATF1, CD151, CREM, EGFR, ERBB3, CRTC1, TRIM11

UMLS: C1332964
